# Abnormality of tibia morphology

Organism: Homo sapiens
Source: Enrichr library DisGeNET
Set type: genes associated with a disease
Resource: https://www.disgenet.org

Genes (9):
GDF5, FLNB, WNT7A, BMPR1B, TGFB1, HPGD, EXT1, TBXAS1, EXT2
